# intestinal type L enteroendocrine cell differentiation

Organism: Homo sapiens
Source: Gene Ontology annotations
Aspect: biological process
Evidence codes: IDA direct assay; IEA electronic annotation

The process in which relatively unspecialized cells acquire specialized structural and/or functional features of an intestinal type L enteroendocrine cell. Intestinal type L enteroendocrine cells are found in ileum and large intestine and secrete glucagon-like peptides.

Genes annotated directly (1):
- ARX (aristaless related homeobox): involved in, IDA PMID:37883554; IEA

Identifier: GO:7770023
Parent terms: is a enteroendocrine cell differentiation; is a intestinal epithelial cell differentiation
